Organism: Homo sapiens
Source: Enrichr library Rummagene signatures
Set type: gene sets mined from supplementary tables of open-access papers
Resource: https://rummagene.com/

Labelled down (32):
AMIGO2, CRYGS, CXCL16, CYP1B1, DHX58, FHL2, FMOD, GBP1, GBP2, GBP3, GIPC2, IFI35, IFIT3, IGF1, IRF7, KANK4, LGALS3BP, LMOD1, LPL, MATN4, MEGF10, MEST, MYLK, PARP14, PDE1A,
PLPP1, PRELP, PSMB9, RSAD2, SCARA5, SFRP1, UBE2L6

Gene list: PMC3074206-NIHMS251599-supplement-2.xls-down-regulated-Unnamed 17
Study: PMC3074206
